LGR6 (Homo sapiens): relations recorded in curated interaction databases

LGR6 interacts with BTF3 (BioGRID) [PMID 33644029]; EP300 (BioGRID) [PMID 33742100]; LNX1 (BioGRID) [PMID 22889411].